Organism: Drosophila melanogaster
Source: FlyEnrichr library GO Biological Process 2018
Set type: genes annotated to a Gene Ontology biological process

Genes (140):
Rbp1, ft, Sirt1, Sox15, cic, Su(z)12, Sf3b5, CG4854, cg, Brd8, kipf, ftz-f1, Achl, E(bx), Su(var)205, x16, Rel, CG12942, woc, ranshi, Smyd4-3, Chi, scw, salr, ash2,
CG11906, Rga, Rrp40, YL-1, CG4820, Smyd4-2, Rfx, elB, CG18476, east, fne, Nup98-96, egg, HmgD, Dll, Dfd, vnd, bcd, Srp54, ct, tgo, Mef2, Myc, bab2, Rbf,
Nipped-B, br, CG31627, pan, SMC1, CG5815, Tak1, Sf3a2, chm, ab, CG2889, Rrp46, Sox14, Nipped-A, Mondo, Smurf, bi, Smyd4-4, Cf2, ems, disco, salm, p38c, Smyd4-1, D19A,
dl, pont, ci, Tip60, Rrp6, z, hng3, Rrp4, SC35, ash1, CG10959, chn, abd-A, CG17328, CG15073, CG30431, en, eg, bel, CG4730, N, Sox21a, Cp190, SF2, D19B,
bab1, Ino80, Dif, SRPK, Topors, p38a, CG6813, Dr, idc, p38b, Phf7, Mettl3, Ada2b, Hr4, E(spl)m8-HLH, Zaf1, CG2202, Rrp47, Acf, brat, M1BP, GATAe, Hand, D, CG4707,
ac, CG11902, CG31441, CG17359, Sap130, Sox21b, Parp1, Dp, hoip, Parg, CG4849, CG1792, jub, HmgZ, sim

Gene set: regulation of gene expression (GO:0010468)
